# phosphogluconate 2-dehydrogenase activity

Organism: Arabidopsis thaliana
Source: Gene Ontology annotations
Aspect: molecular function
Evidence codes: IBA biological aspect of ancestor; IDA direct assay

Catalysis of the reaction: 6-phospho-D-gluconate + NADP+ = 6-phospho-2-dehydro-D-gluconate + NADPH.

Genes annotated directly (2):
- AT1G64190 (6-phosphogluconate dehydrogenase family protein): enables, IDA PMID:26941195; IBA
- AT5G41670 (6-phosphogluconate dehydrogenase family protein): enables, IDA PMID:26941195; IBA

Identifier: GO:0008114
Synonyms: 6-phosphogluconate 2-dehydrogenase activity
Parent terms: is a oxidoreductase activity, acting on the CH-OH group of donors, NAD or NADP as acceptor
